# ZIC3 (Zic family zinc finger 3)

Organism: Homo sapiens
Source: ChEA3 tissue library, breast
Content: genes co-expressed with the factor in samples of this tissue

Co-expressed genes (300):
RP11-3L10.3 RP11-408E5.6 AC018717.2 CTC-479C5.6 RP11-679I18.4 RP11-137P24.5 RP11-97O12.3 RP11-419L9.1 OR4C1P CFAP144P2 FAM25EP ATP6V0E1P2 OR8A2P RP11-405F3.2 RPSAP57 RP11-173E2.1 HNRNPA1P20 MBD3L4 MTND4LP24 HDGFL1 KHDC1P1 ZNF861P XTBD1P2 TAAR6 IHH
OR10C1 OR10AD1 RP11-49K24.5 FBLL1 A3GALT2 LYZL1 MTCO1P35 HNRNPA1P35 PITX2 MLNR OR6D1P OR7E66P FAM90A11 CEACAMP6 OR5AU1 HES3 HNRNPA1P2 GSX2 GSTA10P PRAMEF8 RP11-710E1.1 OR5P3 RBAK-RBAKDN PROP1 OR7E104P
RPS3P7 FAM181A UGT1A2P BHLHA9 MAGEB18 RP11-18B16.1 PNMA6A AC023908.1 UCN3 SLC25A45 LONRF2P2 MBD3L3 GDF6 RP11-941H19.1 RP4-631H13.5 SLC32A1 OR10R3P GPX5 CRTC2 PSMC1P4 RPL5P7 INO80B PRSS3P3 SHISA6 ZNHIT1P1
XXBAC-B33L19.15 RP1-292L20.2 OR4C49P AE000658.25 NUTF2P8 CDK7P1 HNRNPA3P7 OR8A3P ADAM20P3 RP11-790I12.6 OR1N2 KIF5A OR7E83P CH17-184J24.1 OR6C1 RP11-107G24.3 IQCC AC007394.3 RP3-465N24.5 RP11-812D23.1 SMPD4P2 CRIPTOP5 TRBV12-3 OR56A3 RPL12P10
RP11-693J15.3 OR2L5 OR6E1P RP11-64K12.1 U40455.1 RP11-53I6.1 HNRNPA1P4 DUS2 VDR HNRNPA1P51 TRIM62 RP11-22C11.1 SYNDIG1 LIN9 MRGPRE HHATL SPATA31A1 OR5M2P RP11-851M3.1 NACAP7 KRT8P43 RP11-10G12.2 OR7E41P RP11-5A11.1 RP11-19N8.2
RP11-565J7.1 OR4A1P NXF3 RP11-500M8.6 OR8B9P RP11-158I3.1 SPCS2P3 SLC6A13 MTND1P28 CYP11B1 ATP2A3 PRAMEF6 OR52M1 IFNA7 PRAMEF22 MIA-RAB4B RBM22P6 MYH7B CTD-2224J9.8 RP11-411B10.8 GUSBP4 C6orf47 CTRB1 RP11-568J23.1 GIT2
CRNN AC011406.2 RP11-163O19.8 TGIF2P1 IGKV1OR-2 HNRNPLP1 FKBP4P6 RPRML GNB3 MTND2P14 AP000361.2 AC006483.5 CTB-88F18.2 RP11-288K12.1 GAPDHP26 SYNDIG1L TPO GPR31 MSANTD2P1 SNX6P1 RPSAP2 RP5-994D16.12 CACNG7 RPSAP14 TLR12P
C8G HOXA2 CACNG2 LRFN2 PPP1R14D RP11-388K12.3 PRAMEF18 BNIP3P39 USP17L13 DNM1P31 MUS81 U82695.5 TMEM222 TMEM178A ADORA3 AC004159.1 ST8SIA3 SPATA31A3 SUMO2P14 RP11-89K11.1 SPEG TUBBP1 ATXN7L3 RNASE9 TUBB8P4
THAP12P9 TEKT2 EID2B FAM32BP ZNF589 AP000357.4 B3GAT2 FAM90A26 SPMIP3 PRAMEF5 SDR9C7 GZMH SNAP91 SSTR3 ZXDA IGKV1OR9-2 GLS2 NPHS1 TRBV7-9 SNAP23P1 DCAF12L2 PSMD4P1 NOXRED1 GTPBP1 PPP1R17
HLA-H TSLIG2 HOXA9 ZNF750 FTLP1 IGKV3D-31 OR7C1 MTND4P5 SLC45A4 ACTR3BP3 GGTLC2 RP11-190C22.1 ARK2C ZIC4 MTND5P15 RPL9P25 SIAH1 CDIPT TNRC18P3 DNM1P30 RP11-403I13.4 MESP2 KRT32 RP11-140L24.3 VN1R96P
GAREM2 CH507-154B10.3 RP11-163O19.11 AC098826.4 CTD-2102P23.1 PPIAP33 UBOX5 USP24P1 PHEX UROD STAR NHERF4 PPIAP3 RP11-22N12.2 TUBBP9 GALNT8 RPS15AP40 SMIM43 OR4K3 TRBV26OR9-2 RPL23AP76 RARB NUS1P1 ARL4AP2 KLHL10
RP11-69H7.2 C1QTNF2 FGF17 ZXDB PRAMEF27 AKR1C6P CH17-13I23.3 RP11-536P16.5 SPAG11B RPL13AP23 AC023491.2 SCGB2B2 GML GUSBP12 OR8A1 RP11-289K10.1 ACTR3BP4 POLR2J4 RP11-104C4.2 GOT1 RP11-298C3.2 RP11-75A9.3 RP11-346I3.2 ADAM5 HIGD1B
